Disease: obesity (part 1 of 2)
Species: Mus musculus
Database: Alliance of Genome Resources disease annotations
Description: An overnutrition that is characterized by excess body fat, traditionally defined as an elevated ratio of weight to height (specifically 30 kilograms per meter squared), has material basis in a multifactorial etiology related to excess nutrition intake, decreased caloric utilization, and genetic susceptibility, and possibly medications and certain disorders of metabolism, endocrine function, and mental illness.
Identifier: DOID:9970
Synonyms: obesity disorder
Parent terms: is a overnutrition; is a Overweight
Child terms with annotated genes: Borjeson-Forssman-Lehmann syndrome (1); early-onset obesity, adrenal insufficiency, and red hair (1); MEHMO syndrome (2); Wilson-Turner syndrome (2); Clark-Baraitser syndrome (1); Cohen syndrome (3); proprotein convertase 1/3 deficiency (1); morbid obesity (27); Prader-Willi syndrome (8); Abdominal Obesity (24)
Evidence codes: IEA electronic annotation; TAS traceable author statement

Associated genes (520):
- Icam1 (intercellular adhesion molecule 1): marker via orthology, IEA based on ICAM1 (Hsa), Icam1 (Rno)
- Neil1: implicated, TAS (Neil1<tm1Rsld>) PMID:16446448
- Dcn: marker via orthology, IEA based on Dcn (Rno)
- Cyp27b1: implicated via orthology, IEA based on CYP27B1 (Hsa)
- Gfpt1 (glutamine fructose-6-phosphate transaminase 1): implicated via orthology, IEA based on GFPT1 (Hsa)
- Sncaip: implicated via orthology, IEA based on SNCAIP (Hsa)
- Wnt1: implicated via orthology, IEA based on wg (Dme)
- Capn12: implicated via orthology, IEA based on CalpA (Dme)
- Bbs2: implicated via orthology, IEA based on BBS2 (Hsa)
- Oxct1 (3-oxoacid CoA transferase 1): marker via orthology, IEA based on Oxct1 (Rno)
- Hsd17b4: implicated via orthology, IEA based on dhs-28 (Cel), maoc-1 (Cel)
- Med12: implicated via orthology, IEA based on kto (Dme)
- Ccl4: marker via orthology, IEA based on Ccl4 (Rno)
- Coro7: implicated via orthology, IEA based on pod1 (Dme)
- Apoa2: marker via orthology, IEA based on APOA2 (Hsa)
- Azgp1: marker via orthology, IEA based on AZGP1 (Hsa), Azgp1 (Rno)
- Col4a1: marker via orthology, IEA based on Col4a1 (Rno)
- Mc3r (melanocortin 3 receptor): implicated, TAS (Mc3r<tm1Cone>) PMID:10965927 | implicated via orthology, IEA based on MC3R (Hsa)
- Sorbs1: implicated via orthology, IEA based on SORBS1 (Hsa)
- Adm: marker via orthology, IEA based on ADM (Hsa)
- Pnlip: implicated via orthology, IEA based on Pnlip (Rno)
- Abcg8: implicated via orthology, IEA based on ABCG8 (Hsa)
- Nfe2l2: marker via orthology, IEA based on NFE2L2 (Hsa)
- Sphk1 (sphingosine kinase 1): implicated via orthology, IEA based on Sk2 (Dme)
- Crh: implicated, TAS (Tg(Crh)227.1Pbl) PMID:1597149 | implicated via orthology, IEA based on CRH (Hsa), Crh (Rno)
- Ccl2: marker via orthology, IEA based on CCL2 (Hsa), Ccl2 (Rno)
- Npy5r: implicated via orthology, IEA based on NPY5R (Hsa) | marker via orthology, IEA based on Npy5r (Rno)
- Ppara: marker via orthology, IEA based on Ppara (Rno)
- Gng3: implicated via orthology, IEA based on Gγ1 (Dme)
- Cps1: marker via orthology, IEA based on Cps1 (Rno)
- Lipe: marker via orthology, IEA based on Lipe (Rno)
- Ghsr (growth hormone secretagogue receptor): implicated via orthology, IEA based on GHSR (Hsa)
- Cd163: marker via orthology, IEA based on CD163 (Hsa)
- Enpp1: implicated via orthology, IEA based on ENPP1 (Hsa)
- Nox4: marker via orthology, IEA based on Nox4 (Rno)
- Rarres2: marker via orthology, IEA based on Rarres2 (Rno)
- Nr1h3 (nuclear receptor subfamily 1, group H, member 3): implicated via orthology, IEA based on NR1H3 (Hsa) | marker via orthology, IEA based on Nr1h3 (Rno)
- Rps6kb1: marker via orthology, IEA based on Rps6kb1 (Rno)
- mt-Nd1: implicated via orthology, IEA based on MT-ND1 (Hsa)
- Itpr3: implicated via orthology, IEA based on Itpr (Dme)
- Nppb: marker via orthology, IEA based on Nppb (Rno) | implicated via orthology, IEA based on NPPB (Hsa)
- Aoc3: implicated via orthology, IEA based on Aoc3 (Rno)
- Gucy2c: implicated, TAS (Gucy2c<tm1Gar>) PMID:21865642
- Scnn1a: marker via orthology, IEA based on Scnn1a (Rno)
- Canx: marker via orthology, IEA based on CANX (Hsa)
- Akr1c19: marker via orthology, IEA based on AKR1C1 (Hsa), AKR1C2 (Hsa)
- Gstm3: implicated via orthology, IEA based on gst-10 (Cel)
- Cfd: marker via orthology, IEA based on CFD (Hsa), Cfd (Rno)
- Pgf: marker via orthology, IEA based on PGF (Hsa)
- Gja5: marker via orthology, IEA based on Gja5 (Rno)
- Nmur1 (neuromedin U receptor 1): implicated via orthology, IEA based on PK1-R (Dme)
- Hk2: implicated via orthology, IEA based on HK2 (Hsa) | marker via orthology, IEA based on Hk2 (Rno)
- C3 (complement component 3): implicated via orthology, IEA based on C3 (Rno)
- Sftpb: marker via orthology, IEA based on Sftpb (Rno)
- Adipor1: marker via orthology, IEA based on ADIPOR1 (Hsa), Adipor1 (Rno)
- Hsd11b2: implicated via orthology, IEA based on HSD11B2 (Hsa) | marker via orthology, IEA based on Hsd11b2 (Rno)
- Tmem18: marker via orthology, IEA based on Tmem18 (Rno) | implicated via orthology, IEA based on TMEM18 (Hsa); IEA based on Tmem18 (Dme)
- Ccl5: marker via orthology, IEA based on Ccl5 (Rno)
- Gabra6: implicated via orthology, IEA based on Gabra6 (Rno)
- Jak2: marker via orthology, IEA based on JAK2 (Hsa), Jak2 (Rno)
- Sdk2: implicated via orthology, IEA based on sdk (Dme)
- Prox1: implicated, TAS (Prox1<tm1Gco>) PMID:16170315
- Akr1c14: marker via orthology, IEA based on AKR1C1 (Hsa), AKR1C2 (Hsa)
- Atp5f1b: implicated via orthology, IEA based on Atp5f1b (Rno)
- Hif1a: marker via orthology, IEA based on HIF1A (Hsa)
- Defb1: marker via orthology, IEA based on Defb1 (Rno)
- Stk4: implicated via orthology, IEA based on hpo (Dme)
- Dnajc27: implicated via orthology, IEA based on DNAJC27 (Hsa)
- Acsl1: marker via orthology, IEA based on ACSL1 (Hsa), Acsl1 (Rno)
- Gpx3: marker via orthology, IEA based on Gpx3 (Rno)
- Kat5: implicated via orthology, IEA based on mys-1 (Cel)
- Hnf4a: implicated via orthology, IEA based on nhr-49 (Cel)
- Apoc3: marker via orthology, IEA based on APOC3 (Hsa)
- Itpr2: implicated via orthology, IEA based on Itpr (Dme)
- Plat: marker via orthology, IEA based on PLAT (Hsa)
- Gng8: implicated via orthology, IEA based on Gγ1 (Dme)
- Acp1: implicated via orthology, IEA based on ACP1 (Hsa)
- Akr1c12: marker via orthology, IEA based on AKR1C1 (Hsa), AKR1C2 (Hsa)
- Cyp2e1: marker via orthology, IEA based on Cyp2e1 (Rno)
- Gna14: implicated via orthology, IEA based on Gαq (Dme)
- Bcl2: marker via orthology, IEA based on Bcl2 (Rno)
- Il15: marker via orthology, IEA based on IL15 (Hsa)
- Ins2 (insulin II): implicated via orthology, IEA based on INS (Hsa)
- Polr1d: implicated via orthology, IEA based on rpac-19 (Cel)
- Amh: marker via orthology, IEA based on AMH (Hsa)
- Abcg5: marker via orthology, IEA based on Abcg5 (Rno)
- Tcf7: implicated via orthology, IEA based on pop-1 (Cel)
- Neurod1: marker via orthology, IEA based on NEUROD1 (Hsa)
- Serpinf1 (serine (or cysteine) peptidase inhibitor, clade F, member 1): implicated via orthology, IEA based on SERPINF1 (Hsa) | marker via orthology, IEA based on Serpinf1 (Rno)
- Il1b: marker via orthology, IEA based on IL1B (Hsa), Il1b (Rno)
- Wnt10b: implicated via orthology, IEA based on WNT10B (Hsa)
- Got2: marker via orthology, IEA based on Got2 (Rno)
- Scnn1g (sodium channel, nonvoltage-gated 1 gamma): marker via orthology, IEA based on Scnn1g (Rno)
- Insig1 (insulin induced gene 1): marker via orthology, IEA based on Insig1 (Rno)
- Nr1h4: marker via orthology, IEA based on Nr1h4 (Rno)
- Gapdhrt2: marker via orthology, IEA based on Gapdh (Rno)
- Akr1c13 (aldo-keto reductase family 1, member C13): marker via orthology, IEA based on AKR1C1 (Hsa), AKR1C2 (Hsa)
- Ada: marker via orthology, IEA based on ADA (Hsa)
- Srd5a1: marker via orthology, IEA based on Srd5a1 (Rno)
- Ahsg: marker via orthology, IEA based on AHSG (Hsa)
- Cadm2: implicated via orthology, IEA based on CADM2 (Hsa)
- Bbs4 (Bardet-Biedl syndrome 4): implicated via orthology, IEA based on BBS4 (Hsa) | implicated, TAS (Bbs4<Gt1Nk>) PMID:15322545
- Esr2: implicated via orthology, IEA based on Esr2 (Rno)
- Stat3: implicated via orthology, IEA based on STAT3 (Hsa), Stat3 (Rno)
- Degs1l: implicated via orthology, IEA based on ifc (Dme)
- Igf1r: marker via orthology, IEA based on Igf1r (Rno)
- Aldh1a1: implicated via orthology, IEA based on alh-1 (Cel)
- Nucb2: marker via orthology, IEA based on Nucb2 (Rno)
- Slc15a1: implicated via orthology, IEA based on pept-1 (Cel)
- Pdp1: implicated via orthology, IEA based on PDP1 (Hsa)
- Hcrt (hypocretin): marker via orthology, IEA based on HCRT (Hsa), Hcrt (Rno)
- Plin2: implicated via orthology, IEA based on Lsd1 (Dme), Lsd2 (Dme)
- Bmp8b: implicated via orthology, IEA based on gbb (Dme)
- Prkg1: marker via orthology, IEA based on Prkg1 (Rno)
- Sec16a (SEC16 homolog A, endoplasmic reticulum export factor): implicated via orthology, IEA based on Sec16 (Dme)
- Sdc3: implicated via orthology, IEA based on SDC3 (Hsa)
- Gng4: implicated via orthology, IEA based on Gγ1 (Dme)
- Plscr3: implicated, TAS (Plscr3<tm1Sims>) PMID:15328404
- Ndufb6: marker via orthology, IEA based on Ndufb6 (Rno)
- Comt: implicated via orthology, IEA based on COMT (Hsa)
- Atp4b: implicated via orthology, IEA based on Atp4b (Rno)
- Gnaq: implicated via orthology, IEA based on Gαq (Dme)
- Galp: marker via orthology, IEA based on Galp (Rno)
- Il18: marker via orthology, IEA based on Il18 (Rno)
- F2: marker via orthology, IEA based on F2 (Hsa) | implicated via orthology, IEA based on F2 (Rno)
- Plin1: implicated via orthology, IEA based on PLIN1 (Hsa); IEA based on Lsd2 (Dme)
- Capn1: implicated via orthology, IEA based on CalpA (Dme)
- Il10 (interleukin 10): marker via orthology, IEA based on IL10 (Hsa), Il10 (Rno)
- Xdh: marker via orthology, IEA based on Xdh (Rno)
- Hp: marker via orthology, IEA based on HP (Hsa), Hp (Rno) | implicated via orthology, IEA based on Hp (Rno)
- Adamts9: implicated via orthology, IEA based on gon-1 (Cel)
- Gckr (glucokinase regulatory protein): implicated via orthology, IEA based on GCKR (Hsa)
- Vhl: marker via orthology, IEA based on VHL (Hsa)
- Ptprf: marker via orthology, IEA based on PTPRF (Hsa), Ptprf (Rno)
- Adrb2: implicated via orthology, IEA based on ADRB2 (Hsa)
- Fadd: marker via orthology, IEA based on Fadd (Rno)
- Prlhr: implicated via orthology, IEA based on Prlhr (Rno)
- Rhoa: marker via orthology, IEA based on Rhoa (Rno)
- Akr1c6: marker via orthology, IEA based on AKR1C1 (Hsa), AKR1C2 (Hsa)
- Ins1: implicated via orthology, IEA based on INS (Hsa)
- Nkx6-1: implicated via orthology, IEA based on HGTX (Dme)
- Mbl2: implicated via orthology, IEA based on MBL2 (Hsa)
- Ager: marker via orthology, IEA based on AGER (Hsa)
- Gipr: marker via orthology, IEA based on GIPR (Hsa)
- Socs3: marker via orthology, IEA based on SOCS3 (Hsa), Socs3 (Rno) | implicated via orthology, IEA based on SOCS3 (Hsa)
- Slc6a14: implicated via orthology, IEA based on SLC6A14 (Hsa)
- Dgat1: implicated via orthology, IEA based on DGAT1 (Hsa)
- Lpin2: implicated via orthology, IEA based on lpin-1 (Cel)
- Lcn2: marker via orthology, IEA based on LCN2 (Hsa), Lcn2 (Rno)
- Med13: implicated via orthology, IEA based on skd (Dme)
- Cav2: marker via orthology, IEA based on Cav2 (Rno)
- Dnah10: implicated via orthology, IEA based on Dhc98D (Dme)
- Kdm3a: implicated, TAS (Kdm3a<tm1.1Yzha>) PMID:19194461
- Pnpla1: implicated via orthology, IEA based on bmm (Dme)
- Aldh1b1: implicated via orthology, IEA based on alh-1 (Cel)
- Thbd: marker via orthology, IEA based on THBD (Hsa)
- Olfm4: implicated via orthology, IEA based on OLFM4 (Hsa)
- Cpe: implicated, TAS (Cpe<fat>) PMID:2250094; TAS (Cpe<fat>) | implicated via orthology, IEA based on CPE (Hsa)
- Plcb1 (phospholipase C, beta 1): implicated via orthology, IEA based on Plc21C (Dme)
- Flii: implicated via orthology, IEA based on fliI (Dme)
- Nkx6-3: implicated via orthology, IEA based on HGTX (Dme)
- Socs1: marker via orthology, IEA based on Socs1 (Rno)
- Galr1: implicated via orthology, IEA based on GALR1 (Hsa)
- Nts (neurotensin): implicated via orthology, IEA based on NTS (Hsa)
- Mchr1: marker via orthology, IEA based on Mchr1 (Rno)
- Cdkn1b: marker via orthology, IEA based on Cdkn1b (Rno)
- Irs1: implicated via orthology, IEA based on Irs1 (Rno)
- Degs1 (delta 4-desaturase, sphingolipid 1): implicated via orthology, IEA based on ifc (Dme)
- Lpin3: implicated via orthology, IEA based on lpin-1 (Cel)
- Tcf7l1: implicated via orthology, IEA based on pop-1 (Cel)
- Bmp7: implicated via orthology, IEA based on gbb (Dme)
- Gpx1: marker via orthology, IEA based on Gpx1 (Rno)
- Mif: marker via orthology, IEA based on MIF (Hsa)
- Faah: implicated via orthology, IEA based on FAAH (Hsa)
- Gng14: implicated via orthology, IEA based on Gγ1 (Dme)
- Glrx: marker via orthology, IEA based on Glrx (Rno)
- Fasn: marker via orthology, IEA based on FASN (Hsa)
- Rela (Rela proto-oncogene, NFKB subunit): marker via orthology, IEA based on RELA (Hsa)
- Col1a1: marker via orthology, IEA based on Col1a1 (Rno)
- G6pdx: marker via orthology, IEA based on G6pd (Rno)
- Mir23a: marker via orthology, IEA based on MIR23A (Hsa)
- Adora1: marker via orthology, IEA based on ADORA1 (Hsa)
- Eif6: implicated via orthology, IEA based on eif-6 (Cel)
- Nrf1: marker via orthology, IEA based on Nrf1 (Rno)
- Pik3r1: marker via orthology, IEA based on Pik3r1 (Rno)
- Med12l: implicated via orthology, IEA based on kto (Dme)
- Nmu: implicated via orthology, IEA based on NMU (Hsa); IEA based on Nmu (Rno)
- Slc10a1 (solute carrier family 10 (sodium/bile acid cotransporter family), member 1): marker via orthology, IEA based on Slc10a1 (Rno)
- Ahi1 (Abelson helper integration site 1): marker via orthology, IEA based on AHI1 (Hsa)
- Notch2: implicated via orthology, IEA based on glp-1 (Cel)
- Apln: marker via orthology, IEA based on Apln (Rno)
- Ucp3: implicated via orthology, IEA based on UCP3 (Hsa)
- Lepr: implicated, TAS (Lepr<db>) PMID:15685168; TAS (Lepr<db>) PMID:16113078; TAS (Lepr<db>) PMID:16443782; 20 more | implicated via orthology, IEA based on LEPR (Hsa), Lepr (Rno); IEA based on Lepr (Rno); IEA based on LEPR (Hsa)
- Mapk1: marker via orthology, IEA based on MAPK1 (Hsa)
- Hdac4: marker via orthology, IEA based on HDAC4 (Hsa)
- Ak1: marker via orthology, IEA based on AK1 (Hsa)
- Tcf4: implicated via orthology, IEA based on hlh-2 (Cel)
- Col3a1: marker via orthology, IEA based on Col3a1 (Rno)
- Aldh2: implicated via orthology, IEA based on alh-1 (Cel)
- Pparg: implicated via orthology, IEA based on PPARG (Hsa) | marker via orthology, IEA based on Pparg (Rno)
- Hnf4g: implicated via orthology, IEA based on nhr-49 (Cel)
- Bmp6 (bone morphogenetic protein 6): implicated via orthology, IEA based on gbb (Dme)
- Bnip3: marker via orthology, IEA based on Bnip3 (Rno)
- Plcb2: implicated via orthology, IEA based on Plc21C (Dme)
- Jup: implicated via orthology, IEA based on arm (Dme)
- Plxnb2 (plexin B2): implicated via orthology, IEA based on PlexB (Dme)
- Pnpla2: implicated via orthology, IEA based on bmm (Dme)
- Th: implicated via orthology, IEA based on TH (Hsa)
- Myog: marker via orthology, IEA based on Myog (Rno)
- Gstm4: implicated via orthology, IEA based on gst-10 (Cel)
- Pde3a: marker via orthology, IEA based on Pde3a (Rno)
- Nr0b2: implicated via orthology, IEA based on NR0B2 (Hsa)
- Adcy3: implicated via orthology, IEA based on ADCY3 (Hsa)
- Bdnf (brain derived neurotrophic factor): marker via orthology, IEA based on BDNF (Hsa)
- Agt: implicated via orthology, IEA based on AGT (Hsa)
- Bmp8a: implicated via orthology, IEA based on gbb (Dme)
- Plin5: implicated via orthology, IEA based on Lsd1 (Dme), Lsd2 (Dme)
- Cd36: marker via orthology, IEA based on Cd36 (Rno)
- Drd4: marker via orthology, IEA based on Drd4 (Rno)
- Fads1: marker via orthology, IEA based on Fads1 (Rno)
- Mapt: implicated via orthology, IEA based on Mapt (Rno)
- Cst3: marker via orthology, IEA based on CST3 (Hsa), Cst3 (Rno)
- Nos1: marker via orthology, IEA based on Nos1 (Rno)
- Mkks: implicated, TAS (Mkks<tm1Vcs>) PMID:15772095 | implicated via orthology, IEA based on MKKS (Hsa)
- Capn3: implicated via orthology, IEA based on CalpA (Dme)
- Esrra: implicated via orthology, IEA based on ESRRA (Hsa)
- Gip: implicated via orthology, IEA based on GIP (Hsa) | marker via orthology, IEA based on GIP (Hsa), Gip (Rno)
- Ghrl: implicated via orthology, IEA based on GHRL (Hsa)
- Apob: marker via orthology, IEA based on APOB (Hsa)
- Hsd17b12: implicated via orthology, IEA based on let-767 (Cel)
- Tnfrsf1a: marker via orthology, IEA based on TNFRSF1A (Hsa)
- Mir23b: marker via orthology, IEA based on MIR23B (Hsa)
- Cyp2r1: implicated via orthology, IEA based on CYP2R1 (Hsa)
- Cyp2b10: marker via orthology, IEA based on Cyp2b1 (Rno)
- Nnt: marker via orthology, IEA based on Nnt (Rno)
- Sdc1: marker via orthology, IEA based on Sdc1 (Rno)
- Gstp1: implicated via orthology, IEA based on gst-10 (Cel)
- Abhd5: implicated via orthology, IEA based on puml (Dme)
- Tulp3: implicated via orthology, IEA based on tub-1 (Cel)
- Apobec1: marker via orthology, IEA based on Apobec1 (Rno)
- Sphk2: implicated via orthology, IEA based on Sk2 (Dme)
- Nmf15: implicated, TAS (Nmf15)
- Sgpl1: implicated via orthology, IEA based on Sply (Dme)
- Adipor2: marker via orthology, IEA based on Adipor2 (Rno)
- Gstm7: implicated via orthology, IEA based on gst-10 (Cel)
- Cd40lg: marker via orthology, IEA based on CD40LG (Hsa)
- Aff4: implicated via orthology, IEA based on AFF4 (Hsa)
- Tyk2: implicated, TAS (Tyk2<tm1Shmd>) PMID:23217260
- Abca1: implicated via orthology, IEA based on ABCA1 (Hsa) | marker via orthology, IEA based on Abca1 (Rno)
- Slc27a1 (solute carrier family 27 (fatty acid transporter), member 1): marker via orthology, IEA based on Slc27a1 (Rno)
- Nos2 (nitric oxide synthase 2, inducible): marker via orthology, IEA based on NOS2 (Hsa)
- Gstm5: implicated via orthology, IEA based on gst-10 (Cel)
- Inpp5e (inositol polyphosphate-5-phosphatase E): marker via orthology, IEA based on Inpp5e (Rno)
- Ppargc1b (peroxisome proliferative activated receptor, gamma, coactivator 1 beta): implicated via orthology, IEA based on PPARGC1B (Hsa)
- Zfhx2: implicated via orthology, IEA based on zfh-2 (Cel)
- Hadh: marker via orthology, IEA based on Hadh (Rno)
- Fto: implicated via orthology, IEA based on FTO (Hsa) | marker via orthology, IEA based on Fto (Rno)
- Crhr1: implicated via orthology, IEA based on CRHR1 (Hsa)
- Psmc3: implicated via orthology, IEA based on rpt-5 (Cel)
- Fgfr1: marker via orthology, IEA based on FGFR1 (Hsa), Fgfr1 (Rno)
- Akr1c18: marker via orthology, IEA based on AKR1C1 (Hsa), AKR1C2 (Hsa)
- Tulp1: implicated via orthology, IEA based on tub-1 (Cel)
- Zfhx4: implicated via orthology, IEA based on zfh-2 (Cel)
- Hlb228: implicated, TAS (Hlb228)
- Myc: marker via orthology, IEA based on Myc (Rno)
